DAPK2 (death associated protein kinase 2)
Homo sapiens, KEA3, HIPPIE library

Content: binding partners from HIPPIE

Interacting proteins (12):
ATF4, FAM9B, VDAC2, APP, DAPK2, RACGAP1, TUBGCP5, LLGL2, CAMK2A, TGFBR1, MLC1, KLC3
